NCKAP1L (Homo sapiens): relations recorded in curated interaction databases

NCKAP1L interacts with ABI1 (BioGRID) [PMID 26344197]; ABI2 (IntAct/BioGRID) [PMID 28514442, 33961781]; ANXA2 (BioGRID) [PMID 26344197]; BRK1 (BioGRID) [PMID 33961781]; CYFIP1 (BioGRID) [PMID 26344197]; CYFIP2 (BioGRID) [PMID 26344197]; FZR1 (BioGRID) [PMID 33306668]; GAS7 (IntAct/BioGRID) [PMID 16055720]; H3-4 (IntAct/BioGRID) [PMID 30021884]; NHLRC2 (BioGRID) [PMID 30397336]; NOTCH1 (IntAct/BioGRID) [PMID 23022380]; PRPF40A (BioGRID) [PMID 16055720]; RICTOR (BioGRID) [PMID 32647003]; RIGI (BioGRID) [PMID 32513696]; WASF2 (BioGRID) [PMID 32647003].